GO term: lung growth
Species: Mus musculus
Database: Gene Ontology annotations
Description: The increase in size or mass of a lung. In all air-breathing vertebrates the lungs are developed from the ventral wall of the oesophagus as a pouch which divides into two sacs. In amphibians and many reptiles the lungs retain very nearly this primitive sac-like character, but in the higher forms the connection with the esophagus becomes elongated into the windpipe and the inner walls of the sacs become more and more divided, until, in the mammals, the air spaces become minutely divided into tubes ending in small air cells, in the walls of which the blood circulates in a fine network of capillaries. In mammals the lungs are more or less divided into lobes, and each lung occupies a separate cavity in the thorax.
Identifier: GO:0060437
Parent terms: is a organ growth; part of lung development
Child terms with annotated genes: secretion by lung epithelial cell involved in lung growth (3)
Aspect: biological process
Evidence codes: IDA direct assay; IMP mutant phenotype; ISO sequence orthology

Genes annotated directly (4):
- Rspo2 (R-spondin 2): acts upstream of or within, IMP (occurs in lung) PMID:18256198
- Pdgfrb (platelet derived growth factor receptor, beta polypeptide): involved in, ISO
- Spry2 (sprouty RTK signaling antagonist 2): acts upstream of or within, IDA PMID:11287183
- Pdgfra (platelet derived growth factor receptor, alpha polypeptide): involved in, ISO

Further genes annotated to more specific terms (3):
Fgf10, Fgf7, Tmem38b
